microRNA set: GO0015035 protein disulfide oxidoreductase activity
Species: Mus musculus
Database: miEAA, miRWalk GO mature

microRNAs (10):
mmu-miR-124-3p, mmu-miR-15a-5p, mmu-miR-181a-5p, mmu-miR-223-3p, mmu-miR-24-3p, mmu-miR-26a-5p, mmu-miR-301b-3p, mmu-miR-340-5p, mmu-miR-34b-5p, mmu-miR-362-5p
